KCNE5 (Homo sapiens): relations recorded in curated interaction databases

KCNE5 interacts with APP (BioGRID) [PMID 21832049]; GET3 (IntAct/BioGRID) [PMID 32296183]; KCNB1 (BioGRID) [PMID 26242757]; KCNG4 (BioGRID) [PMID 26242757]; PGRMC1 (IntAct/BioGRID) [PMID 32296183]; SGTA (IntAct/BioGRID) [PMID 32296183]; SGTB (IntAct/BioGRID) [PMID 32296183].
KCNE5 is in a complex with KCNQ1 (CORUM) [PMID 20533308].